Relations of Homo sapiens CT47A3 in curated interaction databases, through Pathway Commons

CT47A3 interacts with CSAG2 (IntAct) [PMID 32761762]; CSAG3 (IntAct) [PMID 32761762].